# Grosse syndrome

Organism: Homo sapiens
Source: Enrichr library Rare Diseases GeneRIF ARCHS4 Predictions
Set type: genes associated with a disease
Resource: https://www.ncbi.nlm.nih.gov/gene/about-generif

Genes (200):
SARDH, CYP2D6, AADAC, C3, FMO3, MBL2, SLC25A47, AMBP, C9, FETUB, CRYAA, ABCG5, SERPINA10, ASGR2, ORM2, ITIH3, MASP2, SLC27A2, CP, GLDC, ACSM2B, CYP2C8, PIPOX, ALB, TMPRSS6,
HSPD1, SERPINA5, FTCD, C5, SLC13A5, ABCC2, GLYAT, AOX1, HYAL1, F13B, TFR2, HAO1, A1CF, F7, NAT2, APOA2, APOH, PLA2G12B, CPN2, AHSG, SLC43A1, SERPINA11, GLYATL1, MST1, UROC1,
SLC10A1, ABCG8, ORM1, SLC28A1, APOF, CYB5A, SLC22A7, UGT2B4, HP, SERPINA4, CYP2A6, F5, TAT, APOC4, ALDH8A1, UGT1A3, ADH1A, F2, HAO2, SLC30A10, UGT1A9, SERPINA1, SORD, APOC4-APOC2, SEC16B,
CYP2C9, UGT2B10, PLGLB2, VTN, ALDH4A1, RBP5, FGA, SLC22A1, HNF4A, CFHR1, EHHADH, C2, HPN, ANGPTL3, AGT, CYP4F2, ACMSD, UGT2B15, RBP4, CFB, C4BPA, ABCC6, AFM, SERPINF2, HEATR1,
INHBC, APOC3, ACOT12, UGT1A1, C6, FGB, CPN1, DIO1, HPR, UGT2B7, KNG1, ASGR1, CYP4A22, C8B, HGFAC, GJB1, F9, CYP8B1, PRODH2, CFHR4, SHMT1, C8A, HPX, ENTPD5, SERPINA7,
ACSM2A, KLKB1, BHMT, ABCB4, SERPINC1, HRG, UGT1A4, HGD, CYP3A7, ITIH1, ANG, SERPIND1, ADH4, F12, ITIH2, CFI, DMGDH, AGXT, APOB, FGFR4, HABP2, DPYS, SLC25A13, C3P1, HSD17B6,
FGG, PAH, SLC39A14, AGXT2, ADH6, APOA5, MST1P2, SLCO1B1, F11, NR1H4, HPD, TF, CYP4A11, APCS, PON1, CFHR2, APOC2, SERPINA6, BHMT2, MAT1A, SMLR1, SLC38A3, CYP2E1, PCSK6, PLG,
PROC, GYS2, SLC2A2, RP4-608O15.3, MTND4P20, CFHR5, FGL1, SULT2A1, ITIH4, ABCB11, BAAT, AKR1C4, CFHR3, OTC, CPB2, APOC1, ACSM5, CYP2C18, C4A, TDO2, NUP205, CYP2B6, SAA4, G6PC1, GBP7
